GO0007442 hindgut morphogenesis
Mus musculus, miEAA, miRWalk GO mature

microRNAs (2):
mmu-miR-17-5p, mmu-miR-425-5p
